Organism: Rattus norvegicus
Source: Gene Ontology annotations
Aspect: biological process
Evidence codes: ISO sequence orthology

Genes annotated directly (1):
- Lrp2 (LDL receptor related protein 2): acts upstream of or within, ISO

Further genes annotated to more specific terms (37):
Rgn Rfk Slc25a19l1 Cbr1l1 Pdxp Cyp4f40 Rfk-ps3 Slc25a19 Cbr1l3 Cyp26b1 Thtpa Cyp3a2 Gsto1 Cyp24a1 Slc19a3 Akr1a1 Fgf23 Ubiad1 Pdxkl1 Pnpo Pltp Mthfs Pdxk Gulo Slc19a2
Cyp27a1 Cbr3 Cubn Cbr1 Cyp2w1 Cyp2r1 Cyp26c1 Cyp26a1 Tpk1 Cbr1l2 Cyp27b1 Alpl

GO term: vitamin metabolic process
The chemical reactions and pathways involving vitamins. Vitamin is a general term for a number of unrelated organic substances that occur in many foods in small amounts and that are necessary in trace amounts for the normal metabolic functioning of the body. Vitamins may be water-soluble or fat-soluble and usually serve as components of coenzyme systems.
Identifier: GO:0006766
Synonyms: vitamin metabolism
Parent terms: is a small molecule metabolic process
Child terms with annotated genes: vitamin biosynthetic process (22); vitamin catabolic process (17); vitamin B6 metabolic process (5)
